# SMAD9 (SMAD family member 9)

Organism: Homo sapiens
Source: ChEA3 tissue library, other lower GI
Content: genes co-expressed with the factor in samples of this tissue

Co-expressed genes (300):
POC1B, RAD54B, AC006116.13, BAG5, CEP70, SH3YL1, SLAIN1, BNIP3L, MPZL2, ANAPC4, GGTA1P, FAM169A, AMD1, NEBL, AKAP19, THUMPD1, PDZD8, USP53, GALNT4, SLC15A2, RSRP1, PPP4R2, SPRY3, PIKFYVE, STEAP4,
TFCP2L1, ACSL3, FSBP, SLF2, IGSF11, LONRF3, KLHL31, KATNBL1, HIBCH, ZNF662, BCKDHB, MPPED2, RPSAP72, LRRC1, LYPLA1, PLA2G4A, ZNF436, IKZF2, PLCB1, XPR1, HOMER2, MARK1, ST3GAL6, ANK3, PRKX,
ABCA12, FBXO28, RANBP17, LMBR1, SLC35B3, CMYA5, MFSD6, SECISBP2L, LONRF1, MTR, GSAP, CTNNA2, SLC39A8, RXFP1, CNTN3, ALCAM, BMPR1B, RMI1, BTAF1, ZNF253, AK4, BNIP3P17, EHF, CHORDC1, CD24,
PCMTD1, SULT1C5P, AF196972.3, ARFIP1, ZDHHC2, MUC15, MIOS, UBE2D2, PKHD1L1, PAPOLA, FZD6, IL20RA, SNRPGP4, RCN2, ZNF572, ZNF626, TRAPPC6B, ATOSA, ZKSCAN1, TMEM260, SERINC5, WDSUB1, TEX56P, THOC1, PAN3,
KBTBD3, OXR1, CFAP44, HNRNPR, SLC16A6, ARHGAP20, SLC16A1, SLC25A40, P4HA1, NEK1, GPM6B, USP14, SCML1, DYNC2LI1, AADAT, SNX30, USP9X, TMCC1, SAT1, TFPI2, FAM120C, PLEKHF2, KLF8, AP3M1, GRHL2,
TP53INP1, AP1S2, TASOR, DPY19L3, AC007000.10, GFM2, PARPBP, GRHL1, RP11-278J20.2, DPY19L2, ADAM22, AC006116.14, TRIM33, FGL1, ITGB8, STX18, REPS2, GJB6, CWH43, MYSM1, OPRK1, UBE2FP3, EFHC2, ETFRF1, PRKAA2,
NFIB, TIGD2, TMTC3, ALG10B, AC104772.1, GASK1B, RNF150, RP11-460N11.2, CTD-2062A1.2, DPY19L2P1, HOOK1, OXCT1, FSD1L, MFAP3L, ZNF597, RUFY2, CDC14A, ACP3, SFPQ, FAM199X, EPS15, TMEM123, AC010091.1, ZNF83, AC139103.1,
SLC26A7, SQLE, KCNG3, GOLGA6L9, ZNF680, GTF2H2C_2, GABRP, POLI, CBFB, ZNF737, IFT80, TLK1, PPM1H, COPS2, FAM124B, XPO1, SNAPC3, IDH1, CYCSP34, CTD-2542C24.14, PCNP, ZMYM2, SUDS3, KIAA0232, CNOT11,
SOX5, OR1H1P, BARD1, MTX3, MAP2K6, DDX17, SRSF6, BNIP3P39, PABPC4L, FNBP1L, ZNF443, L3MBTL4, DCPH1, PIGN, GPR180, PDZD2, NHS, NRG4, KDM1B, STRBP, TCAIM, CDC42SE2, COL25A1, TBC1D4, SPIN3,
SERP1, MCCC2, CERT1, DCAF17, NPHP3, LUC7L2, HNRNPH1, CERKL, SLC7A1, PLCH1, ERI2, ACSM3, AC004383.3, BNIP3P16, TIA1, HSPE1P26, ROS1, ZNF146, ZNF37BP, RP11-210N13.1, RP11-507K12.1, SPEF2, CARF, RPRD1A, TMEFF1,
AACSP1, TM9SF3, GTF2A1, SORBS2, MRPL3, ELP3, DDIAS, RANBP2, PPM1L, RP11-597D13.7, B3GALNT1, ATAD2, FAM185BP, FREM2, RFC5P1, TXNDC16, HNRNPA2B1, DHX36, SLC66A3, GNRH1, CLHC1, BNIP3P4, RCN1, ANKRA2, FAM76B,
ZRANB2, LIMS1, ZNF833P, HPRT1, ZNF117, CEP44, YAP1, CTD-2623N2.3, TTC21B, VTCN1, ZNF217, ATP2B2, SCARB2, PPM1B, CTC-260E6.7, SF3B1, NAALAD2, NKTR, CPSF6, MTPN, AL354822.1, AMOT, AADACL3, GK5, TMEM170B
